Organism: Homo sapiens
Source: miEAA, NPInter precursor

microRNAs (2):
hsa-mir-30c-1, hsa-mir-421

microRNA set: MED1
